Organism: Gallus gallus
Source: Gene Ontology annotations
Aspect: biological process
Evidence codes: IBA biological aspect of ancestor; IEA electronic annotation

Genes annotated directly (5):
- A0A8V0ZCX9: involved in, IEA
- SLC2A1 (solute carrier family 2 member 1): involved in, IBA; IEA
- HNF1A (HNF1 homeobox A): involved in, IEA
- PDZK1IP1 (PDZK1 interacting protein 1): involved in, IEA
- SLC5A1 (solute carrier family 5 member 1): involved in, IBA; IEA

Genes annotated directly: involved in, IBA (13):
LOC101751878 SLC2A9L SLC2A5 SLC2A11L1 SLC2A11 A0A8V0X5D3 SLC2A14 LOC112530906 SLC2A9 SLC2A11L5 SLC2A2 SLC2A11L4 LOC769554

Further genes annotated to more specific terms (1):
- ZDHHC7 (zinc finger DHHC-type containing 7)

GO term: D-glucose import across plasma membrane
The directed movement of D-glucose from outside of a cell, across the plasma membrane and into the cytosol.
Identifier: GO:0098708
Synonyms: glucose import across plasma membrane; glucose import into cell
Parent terms: is a hexose import across plasma membrane; is a D-glucose transmembrane transport
Child terms with annotated genes: glucose import in response to insulin stimulus (1)
